Gene list: Neuroleptic malignant syndrome
Species: Homo sapiens
Database: Enrichr library Rare Diseases GeneRIF ARCHS4 Predictions
Set type: genes associated with a disease
Resource: https://www.ncbi.nlm.nih.gov/gene/about-generif

Genes (200):
TMOD4, SNTA1, MUSTN1, ASB2, PYGM, MYH2, SLN, DCAF6, ALPK3, STAC3, MYOM1, LRRC20, PGM1, PDLIM3, ASB5, FHL3, HJV, SRL, PROC, SHISA4, RPL7P3, CALML6, PADI2, ADSS1, MYH1,
SVIL, CORO6, FYCO1, CLIC5, CACNB1, ACTN3, CA3, AC013461.1, TRIM54, UNC45B, TCEA3, MYLK4, MYOM3, ASB10, TNNT1, PPP1R3A, LDB3, C2, SMTNL2, LRRC2, RORC, STYXL2, CLCN1, GYS1, OPTN,
SLC25A4, DUSP29, MYH7, FBP2, AGXT, TNNI2, CACNG1, RPL3L, TMEM38A, AMPD1, STBD1, TRDN, TMEM52, KBTBD12, SYNPO, GAMT, BIN1, CKM, PFKFB1, HSPB8, PGAM2, ATP2A1, RBM24, OBSCN, ASB15,
DUSP13B, ABLIM2, CASQ1, MYOT, TNNI1, APOC4-APOC2, KLHL40, SGCG, MYOZ3, MYBPC2, PEBP4, ALDH4A1, RYR1, NEB, CAP2, NT5C1A, UCP3, COX6A2, TBX15, SYPL2, PDE4DIP, SLC22A7, MB, MYO18A, ART3,
SGCA, ASB11, RP5-966M1.6, SYNPO2L, FHL1, TTN, ACTN2, LRRC14B, WI2-1896O14.1, FITM1, MYL1, KCNJ12, LMCD1, USP13, AMBP, COQ8A, SYNM, SEMA6C, TNNC2, JPH1, CACNA1S, CFL2, KLHL41, XIRP2, TNNT3,
AGBL1, DHRS7C, SCN4A, SMCO1, MYO18B, MYF6, MYOZ1, SERPINC1, SPEG, SLC38A3, FXYD1, MYADML2, KLHL31, TACC2, ANKRD2, PROB1, ACTA1, ART1, MYLK2, CSRP3, TNNC1, YIPF7, CAVIN4, FBXO40, TCAP,
DPYS, PPP1R3C, HSPB2-C11orf52, CMYA5, MYBPC1, ACHE, SRPK3, LRRC39, VGLL2, MYPN, HSPB6, CKMT2, RP11-766F14.2, PRKAG3, SMPX, JPH2, TPM2, ANKRD23, NRAP, PFKM, CRAT, PERM1, CH17-472G23.4, RP11-451G4.2, LMOD2,
ABRA, MYOM2, C10orf71, RTN2, TXLNB, PHYH, AGL, MYL11, ENO3, CLTCL1, MSS51, SH3BGR, APOBEC2, CAND2, PLPP7, PACSIN3, PHKA1, KLHL38, KLHL34, PPDPFL, LDHD, DUSP26, SMYD1, SMTNL1, FBXO32
